# DMRT1-23473982-TESTES-MOUSE

Organism: Mus musculus (genes given as human orthologs)
Source: Harmonizome dataset ChEA Transcription Factor Binding Site Profiles
Set type: transcription factor binding site profile
Association: gene-transcription factor binding site profile associations from low-throughput or high-throughput transcription factor functional studies
Measurement: association by data aggregation

Genes (1927):
AACS, AARS2, ABCA3, ABCB10, ABCC12, ABCD4, ABHD10, ABHD11, ABHD17A, ABHD2, ABI1, ABI2, ABLIM1, ABRAXAS1, ABTB2, ACAA2, ACAD10, ACAP3, ACLY, ACOT11, ACSF2, ACTB, ACTG1, ACTN1, ACTR10,
ACVR2B, ADA, ADAM19, ADAM23, ADAM9, ADAMTS9, ADAMTSL1, ADAMTSL5, ADAP1, ADCY6, ADGRA2, ADGRE5, ADGRG1, ADH4, ADRB1, AFAP1L1, AFF3, AGAP1, AGAP2, AGFG1, AGO2, AGPAT3, AGTPBP1, AHDC1, AHNAK,
AIP, AIRE, AIRN, AJAP1, AJUBA, AK2, AK3, AK4, AKAP11, AKT2, ALDH1A3, ALDH1B1, ALDOA, ALG10B, ALG2, ANK3, ANKFY1, ANKH, ANKHD1, ANKRD10, ANKRD17, ANKRD55, ANKS1A, ANO6, ANP32E,
ANXA4, ANXA8, AP1B1, AP1G1, AP3B1, AP3D1, APBA1, APBB1, APLP1, APLP2, APOL6, APP, AQP6, ARAF, ARF3, ARHGAP10, ARHGAP26, ARHGAP32, ARHGAP35, ARHGAP5, ARHGEF10, ARHGEF10L, ARHGEF12, ARHGEF17, ARHGEF2,
ARHGEF40, ARHGEF5, ARID1B, ARID3A, ARID5B, ARL2, ARL8B, ARMC2, ARRB1, ARRDC1, ARRDC3, AS3MT, ASB10, ASB7, ASCC2, ASF1B, ASIC2, ASPG, ASPH, ASPHD2, ASRGL1, ASS1, ATAD2, ATAD5, ATF1,
ATF2, ATF7, ATG9A, ATIC, ATOH8, ATOX1, ATP11A, ATP11B, ATP1A1, ATP1B1, ATP5PB, ATP5PO, ATP6V0A4, ATP7A, ATP8B2, ATRAID, ATRNL1, ATXN1L, ATXN2, ATXN2L, ATXN7, ATXN7L3B, AUTS2, AXIN2, AXL,
AZIN1, AZIN2, B3GALT6, B4GALNT4, B4GALT1, BACH2, BARX2, BASP1, BAZ1A, BAZ2A, BAZ2B, BCAS3, BCAT2, BCKDHB, BCKDK, BCL2L13, BCL6, BCL7A, BCL7B, BCL7C, BDKRB2, BEAN1, BHLHE23, BHMT, BICRA,
BIRC6, BLCAP, BLOC1S6, BMP1, BNC2, BNIP3L, BPTF, BRAF, BRCA1, BRD1, BRD2, BRF1, BRI3, BRI3BP, BRIP1, BRPF3, BRSK2, BRWD1, BSN, BST1, BTAF1, BTBD17, BZW1, C14orf180, C18ORF21,
C19orf12, C19orf38, C19orf47, C1orf210, C20orf96, C2CD4C, C2CD5, C3orf18, C5orf24, C6orf120, C8G, CACNA1A, CACNA1C, CACNA1G, CACNG7, CADM1, CADM2, CALCOCO2, CALM1, CALM2, CALM3, CALN1, CAMK1D, CAMTA1, CAND1,
CAND2, CAPG, CAPZB, CARD11, CARHSP1, CARMIL3, CARTPT, CASD1, CASKIN2, CASP3, CBFA2T3, CBX5, CCDC106, CCDC136, CCDC32, CCDC34, CCDC88A, CCDC88C, CCM2, CCND1, CCND3, CCNG2, CCNK, CCNL1, CCR9,
CCT5, CD247, CD248, CD276, CD302, CD47, CD83, CDADC1, CDC25A, CDC37, CDC42EP1, CDC42SE2, CDH11, CDH13, CDH15, CDH2, CDH23, CDH26, CDIP1, CDK12, CDK2, CDK2AP1, CDK2AP2, CEBPB, CEP152,
CEP41, CEP70, CEP76, CEP85, CERS6, CFAP100, CFAP20, CGAS, CGGBP1, CGN, CHAF1B, CHD3, CHD4, CHIC2, CHP1, CHP2, CHRNA1, CHRNA7, CHST12, CHUK, CIAPIN1, CIC, CIRBP, CIT, CIZ1,
CKB, CKS1B, CLASP2, CLCF1, CLCN2, CLDN12, CLDN23, CLEC16A, CLIC4, CLIC6, CLIP4, CLPB, CLTB, CLTC, CMTR1, CNEP1R1, CNIH3, CNNM1, CNOT6, CNST, CNTN2, CNTNAP1, COCH, COL13A1, COL20A1,
COL26A1, COL4A1, COL6A3, COPB2, COPS3, COPZ1, COQ10A, CORO1C, CORT, COX11, COX20, CPE, CPLX2, CPM, CPNE5, CPSF6, CPSF7, CPT1C, CRABP1, CRACDL, CRADD, CREBBP, CREBRF, CREBZF, CRIP2,
CRLF1, CRLF2, CRLF3, CROT, CRTAC1, CRTC1, CRYAA, CRYBB3, CSDE1, CSK, CSNK2B, CSPG4, CTDP1, CTNNB1, CTNNBIP1, CTTNBP2NL, CUEDC1, CUEDC2, CUL3, CUL4B, CUL5, CUTA, CUX1, CUX2, CXCR2,
CXXC5, CYCS, CYGB, CYS1, DAAM2, DAGLA, DAO, DAPK1, DAZAP2, DBN1, DCAF11, DCAF4, DCAF5, DCAF6, DCC, DCLRE1B, DCUN1D2, DCUN1D4, DDHD1, DDHD2, DDIT3, DDIT4, DDX11, DDX42, DENND11,
DENND4B, DENR, DEPDC5, DEPTOR, DEUP1, DGKZ, DGUOK, DHCR7, DHDDS, DHX30, DHX35, DHX40, DIPK2A, DLEU2, DLG3, DLG4, DLG5, DLGAP1, DLGAP2, DLX5, DMKN, DMPK, DMRT1, DNAH2, DNAI1,
DNAJA4, DNAJB4, DNAJC10, DNAJC14, DNAJC27, DNAL1, DNM1, DNMT3A, DNTTIP1, DNTTIP2, DOCK10, DOCK2, DOCK8, DOCK9, DORIP1, DPF3, DPM1, DPP6, DPYSL2, DPYSL5, DRAP1, DRC3, DRG1, DSCAM, DTNB,
DTX1, DTX3, DUS3L, DUSP4, DUSP6, DVL2, DYRK2, DZIP3, E2F3, ECE1, ECHDC2, ECSIT, EDN2, EDRF1, EED, EEF2K, EFNA3, EFNA5, EGR1, EHBP1, EHBP1L1, EIF1, EIF2A, EIF2S1, EIF3B,
EIF3H, EIF4A3, EIF4B, EIF4E3, EIF4ENIF1, EIF4G1, EIF4G3, EIF5, EIF5A, ELAVL3, ELF2, ELFN1, ELK3, ELK4, ELN, EMG1, EMILIN1, EML1, EML3, EMP2, ENAH, ENC1, ENO1, ENPP1, ENPP4,
EP400, EPAS1, EPB41, EPC1, EPCIP, EPHA7, EPHB4, EPN2, EPS8, ERBB2, ERF, ERG, ERICH3, ERICH6B, ERMP1, ERO1B, ESR1, ESRRB, ESRRG, ETV1, EVI5L, EXO5, EXOSC1, EXT1, EYA4,
F11R, F2RL1, F8, FAAP20, FADS3, FAF2, FAM120A, FAM135A, FAM170B, FAM171A1, FAM171A2, FAM174B, FAM184A, FAM209B, FAM216A, FAM241B, FAM53C, FAM76A, FAM78B, FAM91A1, FARP1, FAT1, FBH1, FBN2, FBXL19,
FBXL20, FBXL7, FBXO24, FBXO27, FBXO43, FBXO44, FBXO5, FBXO6, FCHSD2, FDFT1, FEM1C, FFAR2, FGD4, FGFR2, FGFR3, FHL3, FHOD3, FIZ1, FKBP2, FKBP4, FLNA, FLNC, FLVCR1, FNDC3A, FNTB,
FOXD2, FOXJ3, FOXK1, FOXN2, FOXO1, FOXO3, FOXP1, FOXP4, FREM1, FRG1, FRMD5, FRMD6, FTL, FUBP1, FUBP3, FYN, FZD2, FZD6, G2E3, G3BP1, GAB2, GABARAP, GABPB1, GABPB2, GABRP,
GADD45B, GADD45G, GADL1, GALNT2, GALR1, GAPDH, GAREM1, GART, GAS1, GAS2L3, GAS6, GATA2, GATA3, GATA6, GATAD2A, GBP6, GCOM1, GDF10, GDI1, GDI2, GET4, GGACT, GGNBP1, GGNBP2, GGTA1P,
GJA1, GK5, GLCE, GLI1, GMEB1, GMPR, GMPS, GNAI2, GNAL, GNAO1, GNAS, GNB2, GNB4, GNPAT, GOLGA4, GOLGA7, GOLM1, GOLM2, GPAT3, GPATCH2, GPATCH8, GPBP1, GPC1, GPC6, GPD1L,
GPN2, GPR108, GPR161, GPR3, GPRIN1, GRB7, GREB1L, GRIN2C, GRIP1, GRK6, GSC, GSK3B, GSTA3, GSTZ1, GSX1, GTF2I, GTF3A, GTF3C1, GTPBP1, GUCD1, GUK1, GXYLT1, H2AZ2, H2BC17, H3-3B,
H3C7, H6PD, HAUS6, HBEGF, HBS1L, HCFC1, HDAC4, HDAC7, HDGF, HDGFL2, HDLBP, HEMK1, HERC1, HES1, HEXIM2, HHAT, HHIPL1, HIF1A, HIF3A, HIVEP1, HK2, HLF, HLTF, HM13, HMBS,
HMGA1, HMGA2, HMGB1, HMGXB4, HNRNPA2B1, HNRNPH1, HNRNPK, HNRNPL, HOGA1, HOXB13, HOXB9, HOXC9, HOXD3, HOXD4, HOXD8, HP1BP3, HRCT1, HRH2, HS2ST1, HS6ST1, HS6ST3, HSD17B3, HSP90B1, HSPA12A, HSPA4,
HSPB8, HSPBP1, HSPG2, HTRA3, HUNK, HUWE1, HVCN1, HYCC1, IBA57, ICMT, ICOS, ICOSLG, ID1, ID4, IDH2, IER5, IFFO2, IFI30, IFNAR2, IFNGR1, IFNGR2, IFT140, IFT57, IGDCC4, IGF1R,
IGF2, IGF2-AS, IGF2BP1, IGF2BP2, IGF2R, IGFBP5, IGFBP7, IKZF4, IL11RA, IL3RA, ILRUN, INAFM1, INAVA, ING3, INHBB, INKA2, INO80D, INPP4A, INSR, INSYN2B, INTU, IPO5, IPO8, IPPK, IQGAP2,
IQSEC1, IQSEC3, IRAK3, IREB2, IRF2BP2, IRS1, IRS2, IRX2, IST1, ITGA3, ITGA5, ITGAE, ITGB5, ITIH5, ITSN2, IWS1, JADE1, JADE3, JAK1, JAK3, JARID2, JCAD, JMJD1C, JMY, JPX,
JUNB, JUND, KANSL1, KAT6A, KAT6B, KAZN, KCNH2, KCNIP2, KCNIP3, KCNJ4, KCNK12, KCNK2, KCNK3, KCTD3, KDF1, KDM2B, KDM3B, KDM5B, KDM5C, KDM6B, KDM7A, KHDRBS2, KIAA0232, KIAA0586, KIAA0930,
KIAA1191, KIF13A, KIF5C, KIFC3, KIT, KLF13, KLF16, KLF3, KLF6, KLHDC7A, KLHL12, KLHL36, KMT2A, KMT5A, KMT5B, KPNB1, KRT18, KRT2, KRT84, KSR1, L3MBTL2, L3MBTL3, LAMP1, LAMTOR2, LANCL1,
LANCL2, LARP4B, LARP7, LATS2, LCP1, LDHA, LEF1, LENG8, LEPROTL1, LFNG, LGALS7, LGI2, LGR5, LLGL1, LMNTD1, LMO2, LMTK1, LOC100129361, LONP2, LONRF1, LPCAT1, LPP, LRBA, LRCH1, LRIG3,
LRMDA, LRP1, LRP6, LRRC42, LRRC49, LRRC58, LRRC74A, LRRC8C, LSM12, LSM14A, LSM2, LSP1, LTAP1, LTO1, LUC7L2, LURAP1, LY86, LY96, LYG2, LYPD6, LZTS2, MACROH2A1, MAD2L1, MAF1, MAFB,
MAGED2, MAP1A, MAP2K2, MAP2K4, MAP3K1, MAP3K2, MAP3K7, MAP4K3, MAP4K4, MAPK14, MAPK7, MAPKAP1, MAPRE1, MARK1, MARK2, MARVELD1, MATR3, MBTD1, MBTPS1, MCM9, MCPH1, MCRIP1, MCU, MDH2, ME1,
MEAF6, MEAK7, MED12, MED21, MED27, MEF2D, MEIS1, MEIS2, MEMO1, MEPCE, METTL22, MEX3A, MEX3C, MFAP4, MFHAS1, MFNG, MFSD12, MFSD2A, MGAT1, MGAT3, MGAT4A, MICOS10, MICU2, MID1, MIDEAS,
MIDN, MIER3, MIR17HG, MKI67, MLANA, MLLT6, MMS22L, MNT, MOB1A, MOB1B, MOB3B, MON1B, MON2, MORF4L1, MORN1, MPC1, MPP2, MPPE1, MRE11, MRPL2, MRPL23, MRPS21, MRPS6, MSH3, MSI2,
MSL1, MSL2, MSRB2, MSRB3, MTCL2, MTDH, MTF2, MTHFD1L, MTMR2, MTO1, MTR, MTRES1, MTUS1, MTUS2, MUC6, MVK, MXD1, MXD4, MXRA7, MYADM, MYBPC2, MYEF2, MYH10, MYH14, MYH3,
MYL10, MYL2, MYL6, MYO1E, MYPOP, MYRFL, MYSM1, MYT1, NAA25, NAA35, NAA38, NAA50, NAB1, NACAD, NACC2, NADK, NAIF1, NAPA, NAT14, NBEA, NCAM1, NCAPD3, NCK1, NCKAP1, NCKAP5L,
NCOA1, NCOA5, NCS1, NDE1, NDRG3, NDUFA2, NDUFA7, NDUFAF2, NEAT1, NECAB2, NECTIN1, NEDD4, NEDD4L, NEK3, NEK6, NEK7, NENF, NETO1, NEURL1, NF1, NFAM1, NFATC2, NFATC4, NFE2L1, NFIA,
NFIB, NFIC, NFKBIA, NHLRC2, NIBAN1, NIN, NINJ1, NISCH, NKAIN4, NKX3-2, NKX6-1, NLGN2, NLK, NME1, NMT1, NMT2, NMUR2, NOAZFP, NOL7, NOL9, NOS1, NOTCH2, NOVA2, NPAS2, NPAS3,
NPEPL1, NPHP4, NPM1, NPM3, NPTN, NR1H2, NR1H4, NR2F2, NR3C1, NR4A1, NR4A2, NR5A2, NR6A1, NREP, NRG2, NRG4, NRP1, NSD1, NSRP1, NSUN3, NT5M, NTF3, NTM, NTPCR, NTRK2,
NUDT3, NUFIP1, NUMA1, NUMB, NUP205, NXN, OAS2, OGT, OLA1, OPA1, OPN4, OPTC, OS9, OSBP2, OSBPL3, OTOP2, OTULINL, OTX1, OXR1, P2RX7, PACSIN2, PAG1, PALM2AKAP2, PALS1, PANK1,
PANX2, PAPOLA, PARD6B, PARG, PARP1, PARP3, PARP8, PASK, PATZ1, PAWR, PAXBP1, PBX2, PC, PCBD1, PCBP2, PCBP3, PCBP4, PCDH1, PCDH8, PCED1B, PCGF1, PCMTD1, PCNX2, PCSK4, PCSK6,
PDCD5, PDCD6IP, PDE10A, PDE11A, PDE4B, PDE6D, PDGFA, PDGFRA, PDGFRB, PDS5B, PDYN, PDZD8, PDZRN4, PER2, PEX6, PFKFB3, PFKP, PFN2, PGAM5, PGBD5, PGRMC2, PHACTR4, PHF12, PHF3, PHF5A,
PHIP, PHKA2, PHKB, PHLDB1, PHLDB2, PHLPP1, PHYH, PIAS1, PIAS2, PIGN, PIGQ, PIK3R1, PIKFYVE, PIP4K2B, PIP5K1A, PIP5K1B, PITPNB, PITPNC1, PJA1, PKD1L2, PKP4, PLAC8, PLCG2, PLCL1, PLCL2,
PLEKHG1, PLEKHG5, PLG, PLOD2, PLPP3, PLPP7, PLPPR1, PLXNB1, PLXNB2, PLXNC1, PMAIP1, PMEPA1, PNLIPRP2, PNPLA1, PNPLA2, PNPLA6, POGZ, POLE2, POLR1C, POLR1D, POLR2A, POMGNT1, POP7, POPDC2, POR,
POU2F1, POU3F3, POU4F2, PPARA, PPARGC1B, PPFIA3, PPM1D, PPM1H, PPM1M, PPP1CA, PPP1CC, PPP1R11, PPP1R21, PPP2R5A, PPP2R5B, PPP2R5D, PPP3CA, PPP3R1, PPP4C, PPP5C, PPRC1, PPT2, PRDM10, PRDM15, PRDM16,
PRDM6, PRDM9, PRDX1, PRDX4, PREX1, PRICKLE1, PRKAB1, PRKACA, PRKACB, PRKAG2, PRKAR1B, PRKCE, PRKCZ, PRKDC, PRKN, PRMT1, PROK2, PROX1, PRP4K, PRPF40B, PRR12, PRR14L, PRR16, PRR30, PRRG2,
PRRX2, PRTG, PSD, PSD3, PSEN2, PSKH1, PSMB10, PSMB2, PSMB6, PSMC4, PSMD14, PSMD5, PSMG3, PTBP1, PTCD2, PTEN, PTGES, PTGR1, PTH, PTK2B, PTK7, PTOV1, PTP4A2, PTPDC1, PTPN1,
PTPN11, PTPN12, PTPN2, PTPN23, PTPN4, PTPRF, PTPRG, PTPRN2, PTPRT, PUF60, PUM2, PUM3, PURA, PWWP2A, PWWP2B, PXYLP1, PZP, QKI, QRICH1, QRSL1, RAB11FIP4, RAB11FIP5, RAB33B, RAB37, RAB3GAP2,
RAB5C, RAB7A, RAB7B, RABAC1, RABGAP1L, RACK1, RAD23B, RALGPS1, RALY, RAMAC, RAMP3, RANBP3, RAPGEF2, RAPGEF4, RAPGEF5, RARA, RASGRP2, RASL11A, RASSF3, RASSF7, RB1, RBBP6, RBFOX3, RBM26, RBM39,
RBM43, RBMS2, RBMS3, RBPJ, RBPMS, RCBTB2, RCHY1, RCL1, RCSD1, RD3, REEP3, REEP5, RELCH, RELT, REM1, REV1, RFX5, RGCC, RGS14, RGS3, RGS6, RGS9, RHBDD2, RHEBL1, RHOG,
RICTOR, RIN1, RIN2, RIN3, RIPK3, RIPPLY3, RMND1, RNASEK, RND3, RNF11, RNF111, RNF146, RNF215, RNF220, RNF32, RNF4, RNF43, RNF44, RNF5, RNF8, RNPC3, RNPS1, ROBO2, ROCK1, ROPN1L,
ROR2, RORA, RPE, RPH3A, RPIA, RPL10A, RPL12, RPL26, RPL7, RPL7A, RPL7L1, RPP21, RPS14, RPS19, RPS19BP1, RPS23, RPS3, RPS3A, RPS6KA1, RPS6KA2, RPS6KA4, RPS6KB1, RPS7, RRAD, RRAGC,
RRBP1, RREB1, RRP15, RRP7A, RSPH14, RSPO3, RSU1, RTKN, RTL6, RTN4RL1, RUBCN, RUNX1, RUNX3, RYK, S1PR2, SAE1, SALL1, SALL3, SAP18, SAP30, SAR1A, SATB1, SAXO6, SBNO1, SCAMP5,
SCARF2, SCN2B, SDC3, SDC4, SDK1, SDK2, SEC14L1, SEC16B, SEC23IP, SEC24C, SEC24D, SEC62, SEL1L3, SEMA3F, SEMA3G, SEMA4D, SEMA4G, SEMA5A, SEMA5B, SEMA6B, SENP1, SENP7, SEPHS1, SERHL, SERINC4,
SESN1, SETD1A, SETD3, SETD4, SFMBT1, SFXN1, SGCE, SH2B3, SH3PXD2A, SHC2, SHC4, SHISA6, SHISAL1, SHROOM4, SIK1, SIM1, SIM2, SIPA1L1, SIPA1L2, SIRPA, SIRT1, SKA3, SKAP1, SKI, SKIL,
SLAIN2, SLC10A1, SLC13A4, SLC14A2, SLC16A10, SLC16A5, SLC22A8, SLC23A3, SLC24A3, SLC25A11, SLC25A14, SLC25A24, SLC25A39, SLC25A4, SLC26A11, SLC2A5, SLC2A9, SLC30A9, SLC31A2, SLC35B4, SLC35F5, SLC37A3, SLC38A2, SLC38A4, SLC39A10,
SLC39A3, SLC39A7, SLC43A2, SLC44A1, SLC46A3, SLC4A2, SLC4A3, SLC4A4, SLC4A5, SLC52A3, SLC5A3, SLC5A6, SLC66A2, SLC6A6, SLC8A1, SLC9A9, SLIT3, SMAD1, SMAD6, SMARCA4, SMARCAD1, SMC3, SMCHD1, SMCO2, SMDT1,
SMNDC1, SMO, SMUG1, SMURF1, SMYD3, SNAP25, SNRNP70, SNX16, SOAT1, SOBP, SOCS1, SOCS7, SORL1, SOS1, SOX4, SOX5, SOX6, SP1, SP2, SPACA6, SPAG9, SPATA18, SPDL1, SPECC1L, SPEF1,
SPEN, SPESP1, SPIN1, SPINDOC, SPIRE2, SPNS2, SPOCK1, SPRED1, SPSB3, SPTBN4, SPTLC1, SPTSSA, SRBD1, SRC, SRCAP, SRCIN1, SRF, SRGAP3, SRM, SRPK1, SRRT, SRSF10, SRSF4, SSBP4, SSC4D,
SSH1, SSH2, SSPN, SSTR3, ST18, ST3GAL5, ST6GAL1, ST6GALNAC3, ST8SIA1, STAG1, STAG2, STAMBP, STARD13, STAT3, STBD1, STK11, STRAP, STRN, STX4, SUCLG1, SULF1, SULF2, SUMO2, SUPT20H, SUPT5H,
SV2C, SVEP1, SWT1, SYDE1, SYF2, SYNE2, SYNPO, SYVN1, TACC1, TACC2, TACSTD2, TAF5, TAFA3, TAFA5, TAMM41, TANC1, TAOK1, TAOK2, TARDBP, TBATA, TBC1D31, TBR1, TBX3, TCF12, TCF19,
TCF25, TCF3, TCF4, TCF7L2, TEAD1, TEAD3, TEF, TEKTIP1, TEN1, TENM4, TENT5A, TESC, TET1, TET2, TEX15, TEX2, TEX264, TFAP2A, TFAP2C, TFAP4, TFCP2, TFPI, TGFBI, TGFBR1, TGFBR3,
TGIF2, TGM2, THRA, THRB, THUMPD2, TICAM1, TIFAB, TIMM10B, TIMP2, TIPIN, TLCD2, TLE3, TLE4, TLE5, TLK1, TLK2, TM2D3, TM6SF2, TMBIM6, TMCO1, TMEM108, TMEM117, TMEM119, TMEM132C, TMEM158,
TMEM182, TMEM185B, TMEM209, TMEM263, TMEM51, TMEM59, TMEM62, TMEM68, TMEM69, TMEM80, TMEM98, TMOD1, TMPO, TMPRSS2, TMSB10, TMT1A, TMUB2, TMX1, TNFSF11, TNFSF12, TNFSF4, TNIK, TNK2, TNNI1, TNNT3,
TNRC18, TNRC6A, TNRC6B, TNS1, TNS3, TOB1, TOB2, TOMM20, TOP1, TPCN1, TPH2, TPT1, TRAF1, TRAF3IP2, TRAK1, TRIB1, TRIB2, TRIM28, TRIM29, TRIM59, TRIM8, TRIO, TRIP12, TRIP4, TRMT112,
TRNAU1AP, TRPC7, TRPM3, TRUB1, TSC22D1, TSEN34, TSHZ1, TSHZ2, TSHZ3, TSLIG3A, TSN, TSPAN13, TSPAN17, TSPAN4, TSPYL1, TSPYL2, TTC13, TTC14, TTC21A, TTC28, TTC7A, TTC7B, TTLL4, TULP4, TUT7,
TWF1, TWIST2, TXNDC15, TXNL1, UBA7, UBALD2, UBAP2L, UBC, UBE2B, UBE2D1, UBE2D2, UBE2D3, UBE2E3, UBE2H, UBE2I, UBE2Q1, UBE2R2, UBE2V1, UBOX5, UBR2, UBR3, UGGT2, UHRF2, ULK2, ULK4,
UPB1, UPF3A, UQCC2, UQCC6, USF2, USP12, USP29, USP31, USP4, USP53, UTP3, UTP6, UTRN, UVRAG, UXS1, VAC14, VAPA, VAV2, VDAC3, VPS26A, VPS37B, VPS4B, VPS54, VRK1, VTI1A,
VWA8, VWF, WARS1, WASF2, WBP2, WDFY3, WDR26, WDR46, WDR6, WDR73, WFDC2, WFS1, WIF1, WIZ, WNK3, WNT10A, WNT4, WNT5A, WNT5B, WNT7B, WRNIP1, WSB2, WSCD1, WTIP, WWC2,
WWTR1, XK, XPO1, XXYLT1, YAP1, YOD1, YWHAB, YWHAE, YWHAZ, YY1, ZBED4, ZBTB14, ZBTB2, ZBTB20, ZBTB4, ZBTB40, ZBTB7B, ZC3H12A, ZC3H7B, ZC3HC1, ZCCHC13, ZCCHC2, ZDHHC17, ZDHHC2, ZEB2,
ZFAT, ZFP36L1, ZFP91, ZFPM2, ZFR, ZFTRAF1, ZFYVE21, ZHX2, ZKSCAN2, ZMYM3, ZNF112, ZNF207, ZNF217, ZNF236, ZNF24, ZNF253, ZNF266, ZNF281, ZNF335, ZNF362, ZNF384, ZNF385A, ZNF385B, ZNF398, ZNF428,
ZNF438, ZNF462, ZNF467, ZNF518A, ZNF521, ZNF536, ZNF563, ZNF566, ZNF579, ZNF583, ZNF597, ZNF606, ZNF616, ZNF618, ZNF629, ZNF644, ZNF668, ZNF703, ZNF729, ZNF740, ZNF787, ZNF865, ZNHIT1, ZNRF2, ZSCAN2,
ZXDA, ZZZ3

Study: PMID:23473982
